Organism: Bos taurus
Source: Gene Ontology annotations
Aspect: biological process
Evidence codes: IBA biological aspect of ancestor; IEA electronic annotation

Genes annotated directly (2):
- SOX7 (SRY-box transcription factor 7): involved in, IEA
- SOX17 (SRY-box transcription factor 17): involved in, IBA; IEA

Genes annotated directly: involved in, IBA (4):
- DUSP1 (dual specificity phosphatase 1)
- DUSP5 (dual specificity phosphatase 5)
- DUSP4 (dual specificity phosphatase 4)
- DUSP2 (dual specificity phosphatase 2)

Further genes annotated to more specific terms (24):
- BRD3 (bromodomain containing 3)
- COL12A1 (collagen type XII alpha 1 chain)
- COL4A2 (collagen type IV alpha 2 chain)
- COL7A1 (collagen type VII alpha 1 chain)
- CTR9 (CTR9 homolog, Paf1/RNA polymerase II complex component)
- EOMES (eomesodermin)
- FN1 (fibronectin 1)
- HMGA2 (high mobility group AT-hook 2)
- INHBA (inhibin subunit beta A)
- ITGA4 (integrin subunit alpha 4)
- ITGA5 (integrin subunit alpha 5)
- LAMA3 (laminin subunit alpha 3)
- LAMB1 (laminin subunit beta 1)
- LAMB3 (laminin subunit beta 3)
- LEO1 (LEO1 homolog, Paf1/RNA polymerase II complex component)
- MIXL1 (Mix paired-like homeobox)
- MMP14 (matrix metallopeptidase 14)
- MMP15 (matrix metallopeptidase 15)
- MMP2 (matrix metallopeptidase 2)
- MMP8 (matrix metallopeptidase 8)
- MMP9 (matrix metallopeptidase 9)
- NODAL (nodal growth differentiation factor)
- PAF1 (PAF1 homolog, Paf1/RNA polymerase II complex component)
- SETD2 (SET domain containing 2, histone lysine methyltransferase)

GO term: endoderm formation
The formation of the endoderm during gastrulation.
Identifier: GO:0001706
Parent terms: is a formation of primary germ layer; part of endoderm development
Child terms with annotated genes: endodermal cell differentiation (25)
